# Occult macular dystrophy ORPHA:247834

Organism: Homo sapiens
Source: Enrichr library Orphanet Augmented 2021
Set type: genes associated with a disease
Resource: http://www.orphadata.org/

Genes (101):
TOGARAM2, PPIAL4G, FER1L5, AC156455, CFAP69, SLC4A5, AL023806, LHFPL5, OR7D2, PRDM7, RGR, NPFFR1, IQCF3, ZC3H11D, MRPS17P1, EFCAB3, CATSPER2, TPH2, CYB5R5, PGBD4, AL365202, PCDHB1, PLEKHD1, EPPIN, OPRM1,
MTRFR, AP002962, RP1L1, PDE6A, KIR3DX1, TMC2, HTN1, CA5A, FBXO24, CCDC122, KCNA7, GRM6, ZNF19, CYP4F8, GOLGA6L22, EFCAB5, DELEC1, GTF2IP7, KCNJ14, KIAA2012, ADGRD2, TPTE2P2, MYCBPAP, LINC02898, TMEM78,
FAM228B, CHRM5, SULT1C5P, CFAP97D1, MCF2L2, KCNG4, SPATA6L, FAM186A, NXNL2, SAG, TRAPPC3L, LRRC74B, PPP5D1P, CFAP92, CTCFL, AC000367, RGSL1, INO80C, ZNF26, HNRNPA1P54, ADAM32, CCDC30, FBXO15, ZNF674, EYS,
REXO1L1P, SLC14A2, DYNAP, C2orf92, OLA1P3, TIGD1, AC073065, CPLX4, CRX, RAX2, NPAP1, GALR1, AC008072, TEX35, WHAMMP3, GADL1, CLLU1, POU5F2, CCDC169, IGFL4, TTC34, PATE4, CNGB1, C12orf60, ANKRD20A19P,
YWHAQP5
